Shigella sonnei: curated Gene Ontology annotations
Source: UniProt-GOA
Evidence codes: ISS sequence or structural similarity

cell outer membrane (cellular component, GO:0009279)
- mxiM (Type 3 secretion system pilotin): located in, ISS

cytoplasm (cellular component, GO:0005737)
- sctN (Type 3 secretion system ATPase): located in, ISS

pentose-phosphate shunt (biological process, GO:0006098)
- gnd (6-phosphogluconate dehydrogenase, decarboxylating): involved in, ISS

phosphogluconate dehydrogenase (decarboxylating) activity (molecular function, GO:0004616)
- gnd: enables, ISS

protein-exporting ATPase activity (molecular function, GO:0008564)
- sctN: enables, ISS
